Organism: Mus musculus
Source: Gene Ontology annotations
Aspect: biological process
Evidence codes: IEA electronic annotation; IMP mutant phenotype; ISO sequence orthology

Genes annotated directly (7):
- Abcc1 (ATP-binding cassette, sub-family C member 1): involved in, IEA; ISO
- Golga1 (golgin A1): involved in, IEA; ISO
- Gpld1 (glycosylphosphatidylinositol specific phospholipase D1): involved in, IMP PMID:16822939
- Parp12 (poly (ADP-ribose) polymerase family, member 12): acts upstream of or within, ISO | involved in, IEA; ISO
- Prkd1 (protein kinase D1): acts upstream of or within, ISO | involved in, IEA; ISO
- Prss8 (serine protease 8 (prostasin)): involved in, IMP PMID:16822939
- Slc26a6 (solute carrier family 26, member 6): involved in, IMP PMID:16141316; IMP PMID:16532010; IMP PMID:20150244; IMP PMID:22021714

Genes annotated directly: involved in, ISO (7):
Abcb1a, Abcb1b, Abcc2, Abcg2, Abcg3, Cldn16, Cxadr

Further genes annotated to more specific terms (24):
Ahcyl1, Aqp1, Aqp8, Best1, Cftr, Clcn7, Clcnka, Clcnkb, Cldn18, Csf2, Edn1, Ednrb, Itpr1, Ostm1, P2ry4, P2ry6, Pkp1, Rhbg, Rhcg, Scnn1b, Slc12a1, Slc12a2, Slc5a1, Slc9a4

GO term: transepithelial transport
The directed movement of a substance from one side of an epithelium to the other.
Identifier: GO:0070633
Parent terms: is a transport
Child terms with annotated genes: transepithelial chloride transport (10); epithelial fluid transport (13); transepithelial ammonium transport (5)
